GO term: NADPH-iron-sulfur [2Fe-2S] protein oxidoreductase activity
Species: Caenorhabditis elegans
Database: Gene Ontology annotations
Description: Catalysis of the reaction: 2 oxidized [2Fe-2S]-[protein] + NADPH = 2 reduced [2Fe-2S]-[protein] + NADP+ + H+.
Identifier: GO:0160246
Parent terms: is a oxidoreductase activity, acting on iron-sulfur proteins as donors, NAD or NADP as acceptor
Aspect: molecular function
Evidence codes: IEA electronic annotation

Genes annotated directly (1):
- fre-1 (NADPH-dependent diflavin oxidoreductase 1): enables, IEA
